Disease: hereditary sensory and autonomic neuropathy type 5
Species: Rattus norvegicus
Database: Rat Genome Database disease ontology annotations
Description: A hereditary sensory and autonomic neuropathy characterized by impaired pain and thermal perception in the extremities and selective reduction in small myelinated fibers that has material basis in homozygous mutation in the NGF gene on chromosome 1p13.
Identifier: DOID:0070145
Synonyms: congenital sensory neuropathy with selective loss of small myelinated fibers; hereditary sensory and autonomic neuropathy, type V; hereditary sensory autonomic neuropathy, type 5; HSAN 5; HSAN5; HSAN Type V
Parent terms: is a hereditary sensory and autonomic neuropathy; is a autosomal recessive disease; is a Congenital Pain Insensitivity
Evidence codes: ISO sequence orthology

Genes annotated directly (2):
- Ngf (nerve growth factor): ISO from OMIM; ISO from ClinVar PMID:28492532
- Scn11a (sodium voltage-gated channel alpha subunit 11): ISO from ClinVar PMID:24207120
